# ectoderm

Organism: Xenopus tropicalis
Source: Alliance of Genome Resources curated wild-type expression

Primary germ layer that is the outer of the embryo's germ layers and gives rise to epidermis and neural tissue.

Genes expressed here (291):
- abr: (NF stage 18, RNA in situ) PMID:19210784
- adam19: (NF stage 12.5, RNA in situ) PMID:29540504
- adamts9: (NF stage 41, RNA in situ) PMID:29935379
- akirin2: (NF stage 15, RNA in situ) PMID:28193841; (NF stage 33 and 34, RNA in situ) PMID:28193841; 1 more
- akr1d1: (NF stage 13 to 17, RNA in situ) PMID:27373510
- ap2a1: (NF stage 14, RNA in situ) PMID:25756904
- aplnr: (NF stage 28, RNA in situ) PMID:18842812
- apoc1: (NF stage 14 to 17, RNA in situ) PMID:28695961; (NF stage 20, RNA in situ) PMID:28695961; 3 more
- arx: (NF stage 18 to 21, RNA in situ) PMID:25224223; (NF stage 21, RNA in situ) PMID:25224223; 1 more
- ascl4: (NF stage 18, RNA in situ) PMID:12421719; (NF stage 18, RNA in situ) PMID:11532909
- astl2c: (NF stage 17, RNA in situ) PMID:15763210
- atoh1: (NF stage 22, RNA in situ) PMID:9224669
- bambi: (NF stage 13 to 14, RNA in situ) PMID:15737935
- bmp2: (NF stage 18, RNA in situ) PMID:11677055; (NF stage 8, RNA in situ) PMID:11677055; 2 more
- bop1: (NF stage 15, RNA in situ) PMID:21089078; (NF stage 9 to 10, RNA in situ) PMID:21089078; 2 more
- ccdc85c: (NF stage 33 and 34, RNA in situ) PMID:21089078; (NF stage 24, RNA in situ) PMID:21089078; 2 more
- ccndx: (NF stage 11, RNA in situ) PMID:15763210; (NF stage 17, RNA in situ) PMID:15763210
- cd63: (NF stage 18, RNA in situ) PMID:19210784
- cdknx: (NF stage 16, RNA in situ) PMID:12782277; (NF stage 13, RNA in situ) PMID:12782277
- cdx2: (NF stage 17, RNA in situ) PMID:15763210; (NF stage 20, RNA in situ) PMID:11803576; 1 more
- cdx4: (NF stage 15, RNA in situ) PMID:15763210; (NF stage 14, RNA in situ) PMID:19268445
- clk2: (NF stage 20, RNA in situ) PMID:31270814; (NF stage 23, RNA in situ) PMID:31270814; 1 more
- col8a1: (NF stage 35 and 36, RNA in situ) PMID:22275214
- cops2: (NF stage 20, RNA in situ) PMID:18472403
- crx: (NF stage 11, RNA in situ) PMID:15763210; (NF stage 17, RNA in situ) PMID:15763210
- csnk1d: (NF stage 11, RNA in situ) PMID:15763209; (NF stage 17, RNA in situ) PMID:15763209
- csnk1g1: (NF stage 20, RNA in situ) PMID:18472403
- csnk2b: (NF stage 18, RNA in situ) PMID:18472403; (NF stage 28, RNA in situ) PMID:21089078; 4 more
- ctnnbl1: (NF stage 19, RNA in situ) PMID:14745953
- ctrl: (NF stage 15 to 19, RNA in situ) PMID:26774488
- cul1: (NF stage 17, RNA in situ) PMID:15763209; (NF stage 13 to 21, RNA in situ) PMID:16396913; 1 more
- cyp26a1: (NF stage 49 to 53, RNA in situ) PMID:22085734
- dct: (NF stage 35 and 36, RNA in situ) PMID:18721802; (NF stage 28, RNA in situ) PMID:18721802; 1 more
- dcun1d3: (NF stage 29 and 30, RNA in situ) PMID:15763210
- ddx3x: (NF stage 10.5 to 12.5, RNA in situ) PMID:33318149; (NF stage 15 to 19, RNA in situ) PMID:33318149
- ddx43: (NF stage 28, RNA in situ) PMID:21089078; (NF stage 17 to 18, RNA in situ) PMID:21089078; 1 more
- dll1: (NF stage 18, RNA in situ) PMID:16879817
- dlx1: (NF stage 33 and 34 to 39, RNA in situ) PMID:27364468
- dlx5: (NF stage 11, RNA in situ) PMID:15763210; (NF stage 17, RNA in situ) PMID:15763209; 3 more
- dnajc19: (NF stage 29 and 30, RNA in situ) PMID:15763210
- dnajc27: (NF stage 39, RNA in situ) PMID:22275214
- dscam: (NF stage 19, RNA in situ) PMID:25088188; (NF stage 33 and 34, RNA in situ) PMID:25088188; 1 more
- dsel: (NF stage 29 and 30, RNA in situ) PMID:27101845
- dusp11: (NF stage 32, RNA in situ) PMID:18472403
- dusp4: (NF stage 19, RNA in situ) PMID:18472403
- dyrk1a: (NF stage 10.5, RNA in situ) PMID:32467234; (NF stage 20, RNA in situ) PMID:31263215; 3 more
- egr2: (NF stage 28, RNA in situ) PMID:20206618; (NF stage 25 to 26, RNA in situ) PMID:16321373
- elavl3: (NF stage 23, RNA in situ) PMID:12782277; (NF stage 33 and 34, RNA in situ) PMID:12782277
- emx1l: (NF stage 23, RNA in situ) PMID:16321373
- en2 (engrailed homeobox 2): (NF stage 28, RNA in situ) PMID:20206618; (NF stage 31, RNA in situ) PMID:19097192
- eomes: (NF stage 26, RNA in situ) PMID:16321373; (NF stage 23, RNA in situ) PMID:16321373; 1 more
- epha4: (NF stage 35 and 36, RNA in situ) PMID:21726669; (NF stage 24, RNA in situ) PMID:21726669; 2 more
- etv1: (NF stage 17 to 29/30, RNA in situ) PMID:15763209; (NF stage 13, RNA in situ) PMID:15763210
- eya1: (NF stage 29 and 30, RNA in situ) PMID:15763210; (NF stage 20, RNA in situ) PMID:15763210
- ezh2: (NF stage 17, RNA in situ) PMID:22562205; (NF stage 10.25, RNA in situ) PMID:22562205; 3 more
- fbxl7: (NF stage 22, RNA in situ) PMID:25971704; (NF stage 22 to 28, RNA in situ) PMID:25971704
- fbxo41 (F-box protein 41): (NF stage 22 to 28, RNA in situ) PMID:25971704; (NF stage 22, RNA in situ) PMID:25971704
- fezf2: (NF stage 13 to 21, RNA in situ) PMID:25224223
- fgf1: (NF stage 40, RNA in situ) PMID:19322767
- fgf10: (NF stage 35 and 36, RNA in situ) PMID:19322767; (NF stage 29 and 30, RNA in situ) PMID:19322767
- fgf12: (NF stage 10.5, RNA in situ) PMID:19322767; (NF stage 15, RNA in situ) PMID:19322767
- fgf13: (NF stage 23, RNA in situ) PMID:19322767; (NF stage 28, RNA in situ) PMID:19322767; 3 more
- fgf14: (NF stage 35 and 36, RNA in situ) PMID:19322767; (NF stage 28, RNA in situ) PMID:19322767; 1 more
- fgf19: (NF stage 23, RNA in situ) PMID:19322767; (NF stage 10.5, RNA in situ) PMID:19322767; 1 more
- fgf2: (NF stage 40, RNA in situ) PMID:19322767; (NF stage 35 and 36, RNA in situ) PMID:19322767
- fgf20: (NF stage 28 to 40, RNA in situ) PMID:19322767; (NF stage 27, RNA in situ) PMID:19322767; 3 more
- fgf22: (NF stage 35 and 36, RNA in situ) PMID:19322767; (NF stage 23 to 28, RNA in situ) PMID:19322767
- fgf23: (NF stage 23 to 28, RNA in situ) PMID:19322767; (NF stage 15, RNA in situ) PMID:19322767; 2 more
- fgf3: (NF stage 26, RNA in situ) PMID:20206618; (NF stage 23, RNA in situ) PMID:19322767; 5 more
- fgf4 (fibroblast growth factor 4 (heparin secretory transforming protein 1, Kaposi sarcoma oncogene)): (NF stage 40, RNA in situ) PMID:19322767; (NF stage 28, RNA in situ) PMID:19322767; 1 more
- fgf7: (NF stage 35 and 36 to 40, RNA in situ) PMID:19322767; (NF stage 23, RNA in situ) PMID:19322767; 1 more
- fgf8: (NF stage 22, RNA in situ) PMID:16554360; (NF stage 23, RNA in situ) PMID:19322767; 10 more
- fgf9: (NF stage 23 to 40, RNA in situ) PMID:19322767
- fgfr1: (NF stage 40, RNA in situ) PMID:19322767; (NF stage 35 and 36, RNA in situ) PMID:19322767; 4 more
- fgfr2: (NF stage 23, RNA in situ) PMID:19322767; (NF stage 10.5, RNA in situ) PMID:19322767; 1 more
- fgfr3: (NF stage 23, RNA in situ) PMID:19322767; (NF stage 15, RNA in situ) PMID:19322767
- fgfr4 (fibroblast growth factor receptor 4): (NF stage 15, RNA in situ) PMID:19322767; (NF stage 28, RNA in situ) PMID:19322767; 2 more
- fosl1: (NF stage 13, RNA in situ) PMID:31121318
- foxa1: (NF stage 40, RNA in situ) PMID:12508233; (NF stage 18, RNA in situ) PMID:12508233; 2 more
- foxd3: (NF stage 13, RNA in situ) PMID:33999995; (NF stage 12.5, RNA in situ) PMID:29540504
- foxg1: (NF stage 21, RNA in situ) PMID:25224223; (NF stage 28, RNA in situ) PMID:20356955; 4 more
- foxi1: (NF stage 9, RNA in situ) PMID:36335122
- foxi2: (NF stage 17, RNA in situ) PMID:15763210
- foxi3: (NF stage 15, RNA in situ) PMID:28695961
- foxj1.2: (NF stage 18, RNA in situ) PMID:24722637
- foxn4: (NF stage 15, RNA in situ) PMID:25224223
- fubp1: (NF stage 33 and 34, RNA in situ) PMID:18472403; (NF stage 20, RNA in situ) PMID:18472403
- fzd10: (NF stage 17, RNA in situ) PMID:15763209
- fzd4: (NF stage 15, RNA in situ) PMID:25224223
- fzd7: (NF stage 10, RNA in situ) PMID:18094028
- g6pd: (NF stage 49 to 55, RNA in situ) PMID:22085734
- gadd45a: (NF stage 9 to 10, RNA in situ) PMID:21089078; (NF stage 17 to 18, RNA in situ) PMID:21089078
- gadd45g: (NF stage 12, RNA in situ) PMID:21089078; (NF stage 17 to 18, RNA in situ) PMID:21089078; 2 more
- galnt11: (NF stage 18, RNA in situ) PMID:21282601
- gbx2: (NF stage 14, RNA in situ) PMID:19268445
- gbx2.2: (NF stage 16, RNA in situ) PMID:28695961; (NF stage 15, RNA in situ) PMID:28695961; 1 more
- gna13: (NF stage 23 to 24, RNA in situ) PMID:27613600; (NF stage 18, RNA in situ) PMID:27613600; 4 more
- gnai2: (NF stage 19, RNA in situ) PMID:27613600; (NF stage 18 to 19, RNA in situ) PMID:27613600
- gnaq: (NF stage 18 to 19, RNA in situ) PMID:27613600; (NF stage 17, RNA in situ) PMID:15763210; 1 more
- gnas: (NF stage 23 to 24, RNA in situ) PMID:27613600; (NF stage 24, RNA in situ) PMID:27613600; 1 more
- greb1 (growth regulating estrogen receptor binding 1): (NF stage 19, RNA in situ) PMID:21282601
- gsc: (NF stage 28, RNA in situ) PMID:25756904
- gsx1: (NF stage 35 and 36 to 40, RNA in situ) PMID:19097192; (NF stage 17, RNA in situ) PMID:19097192; 3 more
- gsx2: (NF stage 17, RNA in situ) PMID:19097192; (NF stage 14 to 15, RNA in situ) PMID:19097192; 4 more
- gtf2f1: (NF stage 17, RNA in situ) PMID:15763209
- hand2: (NF stage 39, RNA in situ) PMID:27364468
- hes4: (NF stage 17, RNA in situ) PMID:15763210
- hes5.10: (NF stage 15, RNA in situ) PMID:15763210
- hes6.2: (NF stage 22, RNA in situ) PMID:11959828
- hesx1 (HESX homeobox 1): (NF stage 13 to 21, RNA in situ) PMID:25224223; (NF stage 15, RNA in situ) PMID:25224223
- hey1: (NF stage 29 and 30, RNA in situ) PMID:15763210; (NF stage 21, RNA in situ) PMID:15763210
- hmgb3: (NF stage 19, RNA in situ) PMID:14745953
- hnrnpu: (NF stage 11, RNA in situ) PMID:15763210; (NF stage 17, RNA in situ) PMID:15763210
- hoxb3: (NF stage 29 and 30, RNA in situ) PMID:20206618; (NF stage 22, RNA in situ) PMID:20206618
- hsf3: (NF stage 20, RNA in situ) PMID:18472403; (NF stage 33 and 34, RNA in situ) PMID:18472403
- id3: (NF stage 15, RNA in situ) PMID:28695961; (NF stage 19, RNA in situ) PMID:14745953
- idh1: (NF stage 49 to 55, RNA in situ) PMID:22085734
- idh2: (NF stage 49 to 55, RNA in situ) PMID:22085734
- inka1: (NF stage 28, RNA in situ) PMID:15763210; (NF stage 15, RNA in situ) PMID:15763210; 1 more
- irx2: (NF stage 18, RNA in situ) PMID:11532909
- irx3: (NF stage 14 to 15, RNA in situ) PMID:19097192
- isl1: (NF stage 28, RNA in situ) PMID:20206618; (NF stage 14 to 15, RNA in situ) PMID:19097192
- itpkb: (NF stage 23 to 29/30, RNA in situ) PMID:23776233; (NF stage 12.5, RNA in situ) PMID:23776233; 4 more
- junb: (NF stage 14 to 46, RNA in situ) PMID:27268982
- kazn: (NF stage 11, RNA in situ) PMID:18498100; (NF stage 9, RNA in situ) PMID:18498100
- kcnh6: (NF stage 22, RNA in situ) PMID:36335122; (NF stage 8, RNA in situ) PMID:36335122; 1 more
- kdm2b: (NF stage 22 to 28, RNA in situ) PMID:25971704
- kdm6a: (NF stage 17, RNA in situ) PMID:22562205; (NF stage 25, RNA in situ) PMID:22562205; 3 more
- kdm6b (lysine (K)-specific demethylase 6B): (NF stage 25, RNA in situ) PMID:22562205; (NF stage 32, RNA in situ) PMID:22562205; 3 more
- krt12.4: (NF stage 13 to 14, RNA in situ) PMID:15737935; (NF stage 14, RNA in situ) PMID:27364468; 1 more
- lbx1: (NF stage 14 to 15, RNA in situ) PMID:19097192
- lep: (NF stage 49 to 53, RNA in situ) PMID:22085734
- lhx2: (NF stage 21, RNA in situ) PMID:25224223; (NF stage 15, RNA in situ) PMID:25224223
- lhx5: (NF stage 10.5, RNA in situ) PMID:32894225
- lin28a: (NF stage 12.5, RNA in situ) PMID:23344711
- lin28b (lin-28 homolog B): (NF stage 13, RNA in situ) PMID:23344711; (NF stage 10.5, RNA in situ) PMID:23344711
- lrrc8a: (NF stage 18, RNA in situ) PMID:21282601; (NF stage 33 and 34 to 35/36, RNA in situ) PMID:21282601
- mab21l2: (NF stage 15, RNA in situ) PMID:25224223
- magoh: (NF stage 18, RNA in situ) PMID:14745953
- mcc (mutated in colorectal cancers): (NF stage 35 and 36, RNA in situ) PMID:25183869; (NF stage 25, RNA in situ) PMID:25183869
- me2: (NF stage 49 to 55, RNA in situ) PMID:22085734
- me3: (NF stage 49 to 55, RNA in situ) PMID:22085734
- menf: (NF stage 49 to 53, RNA in situ) PMID:22085734
- mhc1-uda: (NF stage 35 and 36, RNA in situ) PMID:22275214; (NF stage 39, RNA in situ) PMID:22275214
- mmp7: (NF stage 49 to 53, RNA in situ) PMID:22085734
- msx1: (NF stage 17, RNA in situ) PMID:15763210; (NF stage 15, RNA in situ) PMID:28695961; 2 more
- msx2: (NF stage 33 and 34, RNA in situ) PMID:27364468
- myb: (NF stage 27 to 29/30, RNA in situ) PMID:15763210; (NF stage 29 and 30, RNA in situ) PMID:15763210; 1 more
- myc: (NF stage 15, RNA in situ) PMID:25224223; (NF stage 21, RNA in situ) PMID:25724657; 1 more
- myod1: (NF stage 13, RNA in situ) PMID:19799892
- nadk: (NF stage 49 to 55, RNA in situ) PMID:22085734
- ndrg1: (NF stage 19, RNA in situ) PMID:26864492
- ndrg2: (NF stage 10.5 to 13, RNA in situ) PMID:26864492; (NF stage 19, RNA in situ) PMID:26864492
- ndrg4: (NF stage 28, RNA in situ) PMID:26864492; (NF stage 23, RNA in situ) PMID:26864492
- nek2l: (NF stage 17, RNA in situ) PMID:26493400; (NF stage 26 to 29/30, RNA in situ) PMID:21282601; 1 more
- neurod1: (NF stage 29 and 30, RNA in situ) PMID:20206618; (NF stage 28, RNA in situ) PMID:20206618; 1 more
- neurog1: (NF stage 29 and 30, RNA in situ) PMID:19161242; (NF stage 11 to 15, RNA in situ) PMID:21956895; 5 more
- neurog2: (NF stage 11, RNA in situ) PMID:19161242; (NF stage 15, RNA in situ) PMID:19161242; 1 more
- neurog3: (NF stage 15, RNA in situ) PMID:19161242; (NF stage 12 to 15, RNA in situ) PMID:19161242
- nkx3-2: (NF stage 33 and 34 to 39, RNA in situ) PMID:27364468
- nkx6-1 (NK6 homeobox 1): (NF stage 14 to 15, RNA in situ) PMID:19097192
- nog: (NF stage 21, RNA in situ) PMID:15567718; (NF stage 35 and 36, RNA in situ) PMID:15567718; 1 more
- nog2: (NF stage 15, RNA in situ) PMID:15567718
- nol11: (NF stage 28, RNA in situ) PMID:25756904; (NF stage 22, RNA in situ) PMID:25756904; 3 more
- not: (NF stage 28, RNA in situ) PMID:25756904
- npnt: (NF stage 19, RNA in situ) PMID:20977901
- nrxn1: (NF stage 32, RNA in situ) PMID:16323076
- nucks1: (NF stage 28, RNA in situ) PMID:15763210; (NF stage 17, RNA in situ) PMID:15763210
- numb: (NF stage 28, RNA in situ) PMID:24125469; (NF stage 4 (8-cell) to 28, RNA in situ) PMID:24125469
- numbl: (NF stage 5 (16-cell) to 28, RNA in situ) PMID:24125469
- nup188: (NF stage 26 to 35/36, RNA in situ) PMID:21282601; (NF stage 19, RNA in situ) PMID:21282601
- ogt: (NF stage 19, RNA in situ) PMID:14745953
- onecut1: (NF stage 19, RNA in situ) PMID:19123138; (NF stage 22 to 24, RNA in situ) PMID:19123138; 4 more
- osr1: (NF stage 28, RNA in situ) PMID:22791896; (NF stage 33 and 34, RNA in situ) PMID:22791896
- otx2: (NF stage 15, RNA in situ) PMID:25224223; (NF stage 18, RNA in situ) PMID:31934854; 3 more
- ovol2: (NF stage 11, RNA in situ) PMID:15763210
- pa2g4: (NF stage 33 and 34, RNA in situ) PMID:21089078; (NF stage 9 to 10, RNA in situ) PMID:21089078; 3 more
- pax2: (NF stage 14, RNA in situ) PMID:25756904; (NF stage 18, RNA in situ) PMID:12711535
- pax3: (NF stage 15, RNA in situ) PMID:15763210; (NF stage 15, RNA in situ) PMID:28695961; 2 more
- pax6: (NF stage 18 to 21, RNA in situ) PMID:25224223; (NF stage 16, RNA in situ) PMID:18617162; 5 more
- pdgfa (platelet derived growth factor subunit A): (NF stage 49 to 53, RNA in situ) PMID:22085734
- pdlim5: (NF stage 29 and 30, RNA in situ) PMID:15763210; (NF stage 27, RNA in situ) PMID:15763210
- pes1: (NF stage 15, RNA in situ) PMID:15763210
- phf20l1: (NF stage 20, RNA in situ) PMID:18472403
- pitx2: (NF stage 28, RNA in situ) PMID:29290587
- pnhd: (NF stage 17, RNA in situ) PMID:14745953
- ppp1r14b: (NF stage 17, RNA in situ) PMID:15763210
- prkacb: (NF stage 17, RNA in situ) PMID:15763209
- ptprk (protein tyrosine phosphatase receptor type K): (NF stage 18, RNA in situ) PMID:31934854
- pxdn: (NF stage 31 to 44, RNA in situ) PMID:15614763; (NF stage 33 and 34, RNA in situ) PMID:15614763; 1 more
- rap1a (RAP1A, member of RAS oncogene family): (NF stage 16, RNA in situ) PMID:29290587
- rap2a: (NF stage 16, RNA in situ) PMID:29290587
- rap2b: (NF stage 16, RNA in situ) PMID:29290587
- rapgef5: (NF stage 14, RNA in situ) PMID:29290587; (NF stage 16, RNA in situ) PMID:29290587
- rax: (NF stage 15, RNA in situ) PMID:25224223; (NF stage 12.5, RNA in situ) PMID:29540504
- rbm28: (NF stage 14 to 15, RNA in situ) PMID:27784267; (NF stage 16, RNA in situ) PMID:27784267; 1 more
- rhou: (NF stage 29 and 30, RNA in situ) PMID:15763210; (NF stage 17, RNA in situ) PMID:15763210
- ric8a: (NF stage 22, RNA in situ) PMID:21726669; (NF stage 19, RNA in situ) PMID:21726669; 4 more
- rock2: (NF stage 26 to 29/30, RNA in situ) PMID:21282601; (NF stage 33 and 34 to 35/36, RNA in situ) PMID:21282601; 1 more
- rpl26l1: (NF stage 16, RNA in situ) PMID:27784267; (NF stage 14 to 15, RNA in situ) PMID:27784267; 1 more
- rpl35a: (NF stage 16, RNA in situ) PMID:27784267; (NF stage 22, RNA in situ) PMID:27784267; 1 more
- rpl38: (NF stage 16, RNA in situ) PMID:27784267; (NF stage 22, RNA in situ) PMID:27784267; 1 more
- rps14: (NF stage 22, RNA in situ) PMID:27784267; (NF stage 16, RNA in situ) PMID:27784267
- rps17 (ribosomal protein S17): (NF stage 22, RNA in situ) PMID:27784267; (NF stage 16, RNA in situ) PMID:27784267; 1 more
- rps19: (NF stage 22, RNA in situ) PMID:27784267; (NF stage 14 to 15, RNA in situ) PMID:27784267; 1 more
- rps29: (NF stage 22, RNA in situ) PMID:27784267; (NF stage 14 to 15, RNA in situ) PMID:27784267; 1 more
- rps7 (ribosomal protein S7): (NF stage 14 to 15, RNA in situ) PMID:27784267; (NF stage 16, RNA in situ) PMID:27784267; 1 more
- rpsa: (NF stage 16, RNA in situ) PMID:30337486; (NF stage 28, RNA in situ) PMID:30337486; 1 more
- rspo3: (NF stage 17, RNA in situ) PMID:18842812; (NF stage 32, RNA in situ) PMID:20805504; 2 more
- sall4: (NF stage 18, RNA in situ) PMID:24715458; (NF stage 12, RNA in situ) PMID:24715458; 2 more
- sbds: (NF stage 16, RNA in situ) PMID:27784267; (NF stage 22, RNA in situ) PMID:27784267; 1 more
- scn2a: (NF stage 22 to 37/38, RNA in situ) PMID:16525062
- serbp1: (NF stage 17, RNA in situ) PMID:15763210
- shh (sonic hedgehog): (NF stage 16, RNA in situ) PMID:30377171
- six3 (SIX homeobox 3): (NF stage 15, RNA in situ) PMID:25224223
- six6 (SIX homeobox 6): (NF stage 15, RNA in situ) PMID:25224223
- slc1a2 (solute carrier family 1 member 2): (NF stage 39, RNA in situ) PMID:22275214
- slc39a12: (NF stage 17, RNA in situ) PMID:23716681
- snai2: (NF stage 24, RNA in situ) PMID:25756904; (NF stage 28, RNA in situ) PMID:20206618; 19 more
- sox10: (NF stage 13 to 21, RNA in situ) PMID:16396913
- sox11: (NF stage 18, RNA in situ) PMID:19210784
- sox2: (NF stage 14, RNA in situ) PMID:15737935; (NF stage 14, RNA in situ) PMID:30377171; 10 more
- sox21 (SRY-box 21): (NF stage 20, RNA in situ) PMID:15763210
- sox3: (NF stage 14 to 15, RNA in situ) PMID:19097192; (NF stage 14 to 15, RNA in situ) PMID:15737935; 5 more
- sox7: (NF stage 20 to 33/34, RNA in situ) PMID:18472403
- sox8: (NF stage 29 and 30, RNA in situ) PMID:20206618; (NF stage 22 to 23, RNA in situ) PMID:20206618; 3 more
- sox9: (NF stage 28, RNA in situ) PMID:25756904; (NF stage 12.5, RNA in situ) PMID:29540504; 4 more
- spaca5l.2: (NF stage 20, RNA in situ) PMID:18472403
- spdl1: (NF stage 18, RNA in situ) PMID:15893974
- spry1: (NF stage 28, RNA in situ) PMID:21062861
- spry2: (NF stage 28, RNA in situ) PMID:21062861; (NF stage 17, RNA in situ) PMID:15763210
- spry3 (sprouty RTK signaling antagonist 3): (NF stage 23, RNA in situ) PMID:21062861; (NF stage 28, RNA in situ) PMID:21062861; 1 more
- spry4: (NF stage 28, RNA in situ) PMID:21062861
- src: (NF stage 14, RNA in situ) PMID:28765332
- srd5a1: (NF stage 13 to 17, RNA in situ) PMID:27373510
- srd5a2: (NF stage 13, RNA in situ) PMID:27373510
- srd5a3: (NF stage 13 to 17, RNA in situ) PMID:27373510
- srsf12: (NF stage 11, RNA in situ) PMID:15763210
- srsf3: (NF stage 33 and 34, RNA in situ) PMID:18472403; (NF stage 20, RNA in situ) PMID:18472403
- srsf5 (serine/arginine-rich splicing factor 5): (NF stage 20, RNA in situ) PMID:18472403; (NF stage 17, RNA in situ) PMID:15763209
- srsf7: (NF stage 17, RNA in situ) PMID:15763209
- stk4 (serine/threonine kinase 4): (NF stage 26, RNA in situ) PMID:23873372
- stmn2: (NF stage 22 to 37/38, RNA in situ) PMID:16525062
- sulf1: (NF stage 23, RNA in situ) PMID:20206618; (NF stage 28 to 29/30, RNA in situ) PMID:20206618; 3 more
- sulf2: (NF stage 18, RNA in situ) PMID:20206618
- supt6h: (NF stage 20, RNA in situ) PMID:18472403
- tbx1: (NF stage 13, RNA in situ) PMID:16477648; (NF stage 25 to 26, RNA in situ) PMID:16477648; 1 more
- tbx2: (NF stage 19, RNA in situ) PMID:16477648; (NF stage 10.5, RNA in situ) PMID:16477648
- tbx5 (T-box 5): (NF stage 25 to 26, RNA in situ) PMID:16477648
- tbx6: (NF stage 17, RNA in situ) PMID:15763210
- tbxt: (NF stage 15, RNA in situ) PMID:21726669
- tcf3: (NF stage 32, RNA in situ) PMID:21828274; (NF stage 29 and 30, RNA in situ) PMID:15763210; 3 more
- tcf7: (NF stage 32, RNA in situ) PMID:12711535; (NF stage 10.5, RNA in situ) PMID:12711535; 1 more
- tcim: (NF stage 28, RNA in situ) PMID:29709598; (NF stage 11, RNA in situ) PMID:29709598
- tcof1: (NF stage 14 to 15, RNA in situ) PMID:27784267; (NF stage 22, RNA in situ) PMID:27784267; 1 more
- tfap2a: (NF stage 22, RNA in situ) PMID:19123129; (NF stage 10.5, RNA in situ) PMID:32894225
- tgfbr2: (NF stage 18, RNA in situ) PMID:21282601
- thdl18: (NF stage 43, RNA in situ) PMID:26774488; (NF stage 40, RNA in situ) PMID:26774488; 1 more
- tle1: (NF stage 16, RNA in situ) PMID:20356955
- tle2: (NF stage 16, RNA in situ) PMID:20356955
- tle5: (NF stage 16, RNA in situ) PMID:20356955
- tmco1: (NF stage 18, RNA in situ) PMID:19210784
- trim33: (NF stage 10, RNA in situ) PMID:36335122
- trpc2: (NF stage 40, RNA in situ) PMID:18721802
- tubb2b (tubulin beta 2B class IIb): (NF stage 15, RNA in situ) PMID:21726669; (NF stage 22 to 37/38, RNA in situ) PMID:16525062; 3 more
- twist1 (twist family bHLH transcription factor 1): (NF stage 15, RNA in situ) PMID:28695961; (NF stage 15, RNA in situ) PMID:21726669; 9 more
- twsg1: (NF stage 9, RNA in situ) PMID:16321373
- txnrd3 (thioredoxin reductase 3): (NF stage 18, RNA in situ) PMID:19210784; (NF stage 10, RNA in situ) PMID:19210784
- unc13b: (NF stage 26, RNA in situ) PMID:15763210; (NF stage 11, RNA in situ) PMID:15763210
- utp4: (NF stage 14 to 15, RNA in situ) PMID:27784267; (NF stage 22, RNA in situ) PMID:27784267; 1 more
- vangl2: (NF stage 17, RNA in situ) PMID:15763209; (NF stage 17, RNA in situ) PMID:15763210
- vsx1: (NF stage 15, RNA in situ) PMID:25224223
- wdr73 (WD repeat domain 73): (NF stage 18, RNA in situ) PMID:18472403
- wnk4 (WNK lysine deficient protein kinase 4): (NF stage 10.5, RNA in situ) PMID:23517227
- wnt11b (wingless-type MMTV integration site family, member 11B): (NF stage 17, RNA in situ) PMID:15763210
- wnt16: (NF stage 40, RNA in situ) PMID:17436276
- wnt4: (NF stage 14, RNA in situ) PMID:19268445
- wnt9b: (NF stage 22, RNA in situ) PMID:17436276
- wwtr1: (NF stage 35 and 36, RNA in situ) PMID:20979024; (NF stage 29 and 30, RNA in situ) PMID:20979024; 2 more
- yap1: (NF stage 10.5, RNA in situ) PMID:20979024; (NF stage 29 and 30, RNA in situ) PMID:20979024; 2 more
- ywhae: (NF stage 17, RNA in situ) PMID:15763210
- zbtb2: (NF stage 17, RNA in situ) PMID:15763209
- zbtb43: (NF stage 10 to 20, RNA in situ) PMID:25403746
- zc3h3: (NF stage 23, RNA in situ) PMID:16192311; (NF stage 17 to 19, RNA in situ) PMID:16192311; 1 more
- zfp36: (NF stage 18, RNA in situ) PMID:26154316; (NF stage 20, RNA in situ) PMID:26154316; 1 more
- zgpat: (NF stage 17, RNA in situ) PMID:15763209
- zic3: (NF stage 17, RNA in situ) PMID:15763209; (NF stage 13 to 21, RNA in situ) PMID:16396913
- zmym2: (NF stage 12.5, RNA in situ) PMID:21089078; (NF stage 24, RNA in situ) PMID:21089078; 2 more
- znf326: (NF stage 11, RNA in situ) PMID:15763210; (NF stage 17, RNA in situ) PMID:15763210
- znf706l: (NF stage 18, RNA in situ) PMID:19210784
- znf84: (NF stage 15, RNA in situ) PMID:15763210

Identifier: XAO:0000001
Parent terms: is a primary germ layer
